CTD Gene-Chemical Interactions
Organism: Homo sapiens
Source: Harmonizome
Chemical-gene interactions curated from literature

estradiol-bovine serum albumin: KCNMA1
Selenium Oxides: BCL2, TP53
3-(N-phenylamino)-1,2-propanediol 1,2-dioleoyl ester: FOS
ethyl 3-phenylglycidate: NFE2L2
substance P (6-11), Tyr(6)-D-Phe(7)-D-His(9)-: MAPK1, MAPK3
Neurotransmitter Agents: CASP3, NTF3, SULT1A1
  A substance used for its pharmacological action on any aspect of neurotransmitter systems. Neurotransmitter agents include agonists, antagonists, degradation inhibitors, uptake inhibitors, depleters, precursors, and modulators of receptor function. (Chemical Entities of Biological Interest Ontology, CHEBI_35942)
3-((3-trifluoromethyl)phenyl)-5-((3-carboxyphenyl)methylene)-2-thioxo-4-thiazolidinone: CFTR, LYZ
methyl bensulfuron: NR1I2
4,4 -(1-(4-(1-(4-hydroxyphenyl)-1-methylethyl)phenyl)ethylidene)bis(phenol): AR
3-benzyl-7-(2-benzoxazolyl)thio-1,2,3-triazolo(4,5-d)pyrimidine: GPX1
bis(12)-hupyridone: CHRNA7, GSK3B
neuropeptide Y, Leu(31)-Pro(34)-: CALCA, NPY1R
3-hydroxy-17-(imidazol-1-yl)androsta-5,16-diene: CYP17A1
L 745337: IL1B, PTGS2
NSC 724998: H2AX
Surface-Active Agents: BAX, BCL2, CASP9, CYCS, TRPV1
2',7'-bis(carboxyethyl)-5(6)-carboxyfluorescein: ABCC4, ABCC5
2-(4-hydroxy-3,5-dimethylphenyl)-5-methoxy-3-methylindole: ALOX5, MPO
12-hydroxydodecanoic acid: ADH5
  A medium-chain fatty acid that is the 12-hydroxylated derivative of lauric acid. (Chemical Entities of Biological Interest Ontology, CHEBI_39567)
11-fluoro-7-(14,14,15,15-pentafluoro-6-methyl-10-thia-6-azapentadecyl)estra-1,3-5(10)-triene-3,17-diol: AHR, PGR
CP 96345: PNOC, POMC, TAC1, TACR1, TRPV1
benzo(a)pyrene-3,6-quinol: UGT1A1, UGT1A6, UGT1A7
N-(1-(4-cyclopropylmethyl-3,4-dihydro-2H-benzo(1,4)oxazin-6-yl)ethyl)-3-(2-fluorophenyl)acrylamide: KCNQ2
2-methoxybenzoic acid: PTGS2
  A methoxybenzoic acid that is the methyl ether of salicylic acid. (Chemical Entities of Biological Interest Ontology, CHEBI_421840)
BMS 961: AKT1, PIK3R1
Ferrosoferric Oxide: IL1B, IL6, TNF
  An iron oxide that has formula Fe3O4. (Chemical Entities of Biological Interest Ontology, CHEBI_50821)
3-(4-(4-chlorophenyl-4-hydroxypiperidino)methyl)indole: DRD2, DRD3, FYN, GRIN2B
BMS 754807: AKT1, CCND1, CDKN2A, IGF1R, RB1, RPS6KB1
N-(4-fluorophenylsulfonyl)-L-valyl-L-leucinal: NFE2L2, SPTAN1
RES 701-1: EDN1, INS, NPY
